GO term: metal ion transmembrane transporter activity
Species: Bos taurus
Database: Gene Ontology annotations
Description: Enables the transfer of metal ions from one side of a membrane to the other.
Identifier: GO:0046873
Parent terms: is a monoatomic cation transmembrane transporter activity
Child terms with annotated genes: potassium ion transmembrane transporter activity (147); sodium ion transmembrane transporter activity (132); calcium ion transmembrane transporter activity (110); lead ion transmembrane transporter activity (2); magnesium ion transmembrane transporter activity (15); transition metal ion transmembrane transporter activity (41); metal cation:monoatomic cation antiporter activity (38)
Aspect: molecular function
Further genes annotated only to more specific terms: 360
Evidence codes: IEA electronic annotation

Genes annotated directly: enables, IEA (22):
LOC512464, SLC39A4, SLC12A1, SLC39A1, SLC39A6, SLC39A5, TMEM165, SLC39A13, SLC39A8, SLC11A1, LOC112441543, SLC12A2, SLC39A7, SLC39A12, SLC11A2, SLC39A11, PKD2L1, SLC39A9, SLC39A3, SLC39A10, SLC39A14, SLC39A2
